# regulation of actin nucleation

Organism: Danio rerio
Source: Gene Ontology annotations
Aspect: biological process
Evidence codes: IBA biological aspect of ancestor

Any process that modulates the frequency, rate or extent of actin nucleation, the initial step in the formation of an actin filament in which actin monomers combine to form a new filament.

Genes annotated directly (1):
- washc5 (WASH complex subunit 5): involved in, IBA

Further genes annotated to more specific terms (8):
wasf3a, si:dkey-23k10.3, brk1, arpin, zgc:109889, wasf2, ap1ar, si:ch73-362m14.4

Identifier: GO:0051125
Parent terms: is a regulation of actin filament organization
Regulates: regulates actin nucleation
Child terms with annotated genes: regulation of Arp2/3 complex-mediated actin nucleation (7); negative regulation of actin nucleation (1); positive regulation of actin nucleation (4)
